microRNA set: Ist1
Species: Mus musculus
Database: miEAA, miRTarBase mature

microRNAs (2):
- mmu-miR-15a-5p
- mmu-miR-9-5p
